Organism: Homo sapiens
Source: Harmonizome dataset HuGE Navigator Gene-Phenotype Associations
Set type: phenotype
Association: gene-phenotype associations by automated GWAS curation
Measurement: genetic association by text-mining

Genes (15):
- MMP1 (matrix metallopeptidase 1)
- TLR4 (toll like receptor 4)
- TLR2 (toll like receptor 2)
- CXCL1 (C-X-C motif chemokine ligand 1)
- IL17A (interleukin 17A)
- VDR (vitamin D receptor)
- IL12A (interleukin 12A)
- MMP2 (matrix metallopeptidase 2)
- CXCR2 (C-X-C motif chemokine receptor 2)
- IL17F (interleukin 17F)
- IL6 (interleukin 6)
- IL4 (interleukin 4)
- IL23R (interleukin 23 receptor)
- IL12B (interleukin 12B)
- CXCL5 (C-X-C motif chemokine ligand 5)

Gene set: Prosthesis-Related Infections
